Organism: Homo sapiens
Source: ChEA3 tissue library, heart
Content: genes co-expressed with the factor in samples of this tissue

Co-expressed genes (300):
GRM4, RTBDN, PTPRN, TUBB2B, MAGEB17, SLC32A1, AADACL3, PADI3, GARIN1B, VGF, NUDT15, SOX15, DPEP3, CHRNA9, BARX1, CRB3, ANO9, HLA-G, CLDN7, SFN, C1QL2, PALM3, LYPD3, MROH3P, SEMG1,
C7orf57, SNCB, RESP18, ARHGAP40, GAL, PYDC1, ANKRD33, CD164L2, ZNF165, MAB21L4, SOX14, CAPG, LSR, C1orf94, GRB7, STMN4, CLDN3, UNC5A, FBXL16, PLAU, NECAB2, ST14, TLX3, SPINT1, ADGRG5,
PYY, P2RX2, KLC3, EPHA1, LPO, ENO2, MATK, CLDN6, LLNLF-173C4.2, KIF21B, GDAP1L1, PRSS8, PKP3, LMTK3, DENND1C, RTN4R, C19orf84, UPP1, EPHX3, TUBB2A, GPR143, CCDC92B, CYP2S1, AC104131.1, KREMEN2,
TMPRSS11E, HTR2C, FAM131B, B3GAT1, CKMT1A, KRT75, CPNE9, TMEM132D, CARMIL2, SEPHS1, CRYBG2, RDH8, KDF1, CKMT1B, FGF4, SPATA16, LGALS7B, RAB38, ETV4, POU2F3, ELMO3, STX3, TRBC2, FBXO2, UBBP4,
KRTCAP3, CBLC, RPS6KA1, KIF5C, EBI3, CDC20, LARGE2, KCNF1, FBL, GAPDHP63, ZIC2, GABRD, ZNF581, SLC4A11, AP1M2, RPL8, CRMP1, KCNQ2, ENTPD2, INA, ACTG1, CDH1, DBNDD1, MAST1, TUBB2BP1,
SSC4D, BCL2L12, SMIM24, GRIK4, HPDL, PSRC1, GAPDHP44, RP11-44N17.1, SNRPA, GRHL3, GRIK5, GAPDHP51, GLIPR1L1, PKMYT1, SEMA6A, FKBP1B, GNG4, F2RL1, CDC42BPG, POU3F1, CALB1, CDCA5, GABRQ, LPAR2, TBXT,
SYT5, GAPDHP65, MYBL2, TAC1, AEN, ABRACL, ZFP42, AF165138.7, IGLON5, RAX, SPANXC, ALPL, ANKRD24, RAB25, FOXA3, PMEL, TPSP2, FOXH1, ATP8B3, RP11-104D3.2, NYAP1, EEF1A1P17, METTL27, LCK, MAGEA2B,
OR52A1, SUSD3, FTLP14, TUBB3, TTC9, RNASEH2A, PLK1, TCERG1L, CORO2A, TERT, KLHL17, PRKCZ, FCHO1, NANOGP8, PLEKHG6, NKAIN1, KLK13, EEF1A1P24, CKS2, HSD17B14, RP11-88I21.1, CPSF4, DPPA2, SULT4A1, RAD54L,
RTP1, CHGA, PDE6G, KRT16P1, CCNE1, SCGB3A2, C13orf42, EEF1A1P38, KIF1A, TMEFF1, EEF1A1P7, ECEL1, EEF1A1P15, RHOV, UBE2C, CD19, CKS1B, MSGN1, EEF1A1P6, CDCA8, CNIH2, GAPDHP37, PAEP, PRKCG, GAL3ST1,
GH2, GPC2, ARHGEF16, HRK, GJB3, SH2D3A, RASAL1, KIFC1, TMEM125, TBX1, GUCA1A, KIF5A, CLMB, EEF1A1P12, EVX1, ORC1, GRPR, BAIAP3, ADGRB1, DRD4, BRSK2, KLK8, VRTN, CHTF18, HMX1,
CDX4, ACTB, UBBP1, GABRA5, INAVA, TMPRSS2, CALHM3, RP11-759L5.2, PRR35, GAPDHP29, ITPR3, KRT16P3, NLRP2, RP11-214N15.5, ACTBP2, SELENOV, NUDT10, NANOGP1, CRYGN, CERS1, LRRC8A, SBK1, LHFPL4, KDM2B, NPAS1,
PAX1, SP5, NKX1-2, GPR3, RPS2, PIPOX, TCF7, TCF3, CILP2, RBM46, THOC6, COL7A1, RMI2, PHC1, SNRPB, ESPN, TAGLN3, TOP1MT, LMNB2, HMGB3, RCC2, PIF1, TESMIN, RHEBL1, CRABP1

Transcription factor: HMGA1 (high mobility group AT-hook 1)
